Organism: Mus musculus
Source: MSigDB 2026.2.Mm, GO molecular function

Members (17):
Kmt5b, N6amt1, Kmt5c, Prmt8, Prdm9, Setd4, Prmt7, Smyd3, Prdm6, Nsd1, Trp53bp1, Prmt3, Smyd5, Prmt6, Prmt1, Prmt5, Kmt5a

Gene list: GOMF_HISTONE_H4_METHYLTRANSFERASE_ACTIVITY
histone H4 methyltransferase activity
Exact source: GO:0140939
